Organism: Homo sapiens
Source: Enrichr library Reactome 2022
Set type: genes taking part in a curated pathway
Resource: https://reactome.org/download-data

Genes (26):
- AHCYL1 (adenosylhomocysteinase like 1)
- CD247 (CD247 molecule)
- FCGR1A (Fc gamma receptor Ia)
- FCGR2A (Fc gamma receptor IIa)
- IGLL5 (immunoglobulin lambda like polypeptide 5)
- ITPR1 (inositol 1,4,5-trisphosphate receptor type 1)
- ITPR2 (inositol 1,4,5-trisphosphate receptor type 2)
- ITPR3 (inositol 1,4,5-trisphosphate receptor type 3)
- LOC124905743 (low affinity immunoglobulin gamma Fc region receptor III-B)
- PIK3CA (phosphatidylinositol-4,5-bisphosphate 3-kinase catalytic subunit alpha)
- PIK3CB (phosphatidylinositol-4,5-bisphosphate 3-kinase catalytic subunit beta)
- PIK3R1 (phosphoinositide-3-kinase regulatory subunit 1)
- PIK3R2 (phosphoinositide-3-kinase regulatory subunit 2)
- PLA2G6 (phospholipase A2 group VI)
- PLCG1 (phospholipase C gamma 1)
- PLCG2 (phospholipase C gamma 2)
- PLD2 (phospholipase D2)
- PLD3 (phospholipase D family member 3)
- PLD4 (phospholipase D family member 4)
- PLPP4 (phospholipid phosphatase 4)
- PLPP5 (phospholipid phosphatase 5)
- PRKCD (protein kinase C delta)
- PRKCE (protein kinase C epsilon)
- PRKCSH (PRKCSH beta subunit of glucosidase II)
- SYK (spleen associated tyrosine kinase)
- TARP (TCR gamma alternate reading frame protein)

Set: Role Of Phospholipids In Phagocytosis R-HSA-2029485
